GO term: negative regulation of hepatocyte growth factor receptor signaling pathway
Species: Bos taurus
Database: Gene Ontology annotations
Description: Any process that stops, prevents or reduces the frequency, rate or extent of hepatocyte growth factor receptor signaling pathway.
Identifier: GO:1902203
Synonyms: down regulation of hepatocyte growth factor receptor signaling pathway; down regulation of HGF receptor signaling pathway; down regulation of HGF receptor signalling pathway; down-regulation of hepatocyte growth factor receptor signaling pathway; down-regulation of HGF receptor signaling pathway; down-regulation of HGF receptor signalling pathway
Parent terms: is a negative regulation of signal transduction; is a regulation of hepatocyte growth factor receptor signaling pathway
Regulates: negatively regulates hepatocyte growth factor receptor signaling pathway
Aspect: biological process
Evidence codes: IEA electronic annotation

Genes annotated directly (1):
- ADAMTS12 (ADAM metallopeptidase with thrombospondin type 1 motif 12): involved in, IEA
